# SIPA1L3

Organism: Homo sapiens
Source: miEAA, NPInter mature

microRNAs (2):
- hsa-miR-149-3p
- hsa-miR-615-3p
